Organism: Homo sapiens
Source: Harmonizome dataset GO Biological Process Annotations 2025
Set type: biological process
Association: gene-biological process associations from curated gene annotations
Measurement: association by literature curation

Genes (26):
ADIPOQ, AKT1, AKT2, APPL1, ARPP19, C1QTNF12, CAPN10, CLTCL1, CREBL2, ERFE, FGF19, FGF21, IGF1, INS, INSR, IRS1, IRS2, ITLN1, OCLN, OSBPL8, PIK3R1, PRKCI, PTPN11, PTRH2, RHOQ,
SORBS1

Set: positive regulation of D-glucose import
Link: http://amigo.geneontology.org/amigo/term/GO:0046326
